Relations of Homo sapiens ZSWIM6 in curated interaction databases, through Pathway Commons

ZSWIM6 interacts with ARIH1 (BioGRID) [PMID 27565346]; CDC42 (IntAct) [PMID 26496610]; ELOB (BioGRID) [PMID 31253590]; GLMN (IntAct/BioGRID) [PMID 28514442, 33961781]; HECW2 (BioGRID) [PMID 24163370]; HNRNPH1 (BioGRID) [PMID 26760575]; HNRNPH2 (IntAct) [PMID 26496610]; HNRNPL (BioGRID) [PMID 28611215]; ZWINT (IntAct) [PMID 26496610].